Organism: Mus musculus
Source: Enrichr library TRRUST Transcription Factors 2019
Set type: curated targets of a transcription factor
Resource: https://www.grnpedia.org/trrust/

Genes (14):
Igh, Id2, Lgals1, Btk, Id3, Cd79b, Pou2f2, Cxcr5, Igk, Aldh1a7, Pou2f1, Spib, Spi1, Slc22a1

Gene set: POU2AF1 mouse
